Fluoxetine Action Pathway
Rattus norvegicus, PathWhiz, Enrichment Map gene sets

Identifier: PW000428
Note: members projected from human orthologs

Genes (30):
- Adra1a (adrenoceptor alpha 1A)
- Atp1a1 (ATPase Na+/K+ transporting subunit alpha 1)
- Atp1a2 (ATPase Na+/K+ transporting subunit alpha 2)
- Atp1a3 (ATPase Na+/K+ transporting subunit alpha 3)
- Atp1a4 (ATPase Na+/K+ transporting subunit alpha 4)
- Atp1b1 (ATPase Na+/K+ transporting subunit beta 1)
- Atp1b2 (ATPase Na+/K+ transporting subunit beta 2)
- Atp1b3 (ATPase Na+/K+ transporting subunit beta 3)
- Cacna1a (calcium voltage-gated channel subunit alpha1 A)
- Cacna2d2 (calcium voltage-gated channel auxiliary subunit alpha2delta 2)
- Cacnb1 (calcium voltage-gated channel auxiliary subunit beta 1)
- Chrna4 (cholinergic receptor nicotinic alpha 4 subunit)
- Chrnb2 (cholinergic receptor nicotinic beta 2 subunit)
- Cyp2c11 (cytochrome P450, subfamily 2, polypeptide 11)
- Cyp2d4 (cytochrome P450, family 2, subfamily d, polypeptide 4)
- Cyp3a73 (cytochrome P450, family 3, subfamily a, polypeptide 73)
- Drd1 (dopamine receptor D1)
- Fxyd2 (FXYD domain-containing ion transport regulator 2)
- Grin1 (glutamate ionotropic receptor NMDA type subunit 1)
- Grin2a (glutamate ionotropic receptor NMDA type subunit 2A)
- Htr1a (5-hydroxytryptamine receptor 1A)
- Kcnd2 (potassium voltage-gated channel subfamily D member 2)
- Oprm1 (opioid receptor, mu 1)
- Pcsk2 (proprotein convertase subtilisin/kexin type 2)
- Pomc (proopiomelanocortin)
- Scn10a (sodium voltage-gated channel alpha subunit 10)
- Scn1b (sodium voltage-gated channel beta subunit 1)
- Slc6a2 (solute carrier family 6 member 2)
- Slc6a3 (solute carrier family 6 member 3)
- Slc6a4 (solute carrier family 6 member 4)
